Organism: Homo sapiens
Source: Harmonizome dataset HMDB Metabolites of Enzymes
Set type: metabolite
Association: protein-metabolite associations by manual literature curation
Measurement: association by literature curation

Genes (62):
- CD1A (CD1a molecule)
- ASAH2 (N-acylsphingosine amidohydrolase 2)
- GM2A (ganglioside GM2 activator)
- NPC2 (NPC intracellular cholesterol transporter 2)
- GPAA1 (glycosylphosphatidylinositol anchor attachment 1)
- PIGX (phosphatidylinositol glycan anchor biosynthesis class X)
- CPTP (ceramide-1-phosphate transfer protein)
- CD1C (CD1c molecule)
- PIGB (phosphatidylinositol glycan anchor biosynthesis class B)
- CD1E (CD1e molecule)
- PRKAA1 (protein kinase AMP-activated catalytic subunit alpha 1)
- GBA2 (glucosylceramidase beta 2)
- GBGT1 (globoside alpha-1,3-N-acetylgalactosaminyltransferase 1 (FORS blood group))
- PIGC (phosphatidylinositol glycan anchor biosynthesis class C)
- LCT (lactase)
- SMPD4 (sphingomyelin phosphodiesterase 4)
- PIGK (phosphatidylinositol glycan anchor biosynthesis class K)
- PIGW (phosphatidylinositol glycan anchor biosynthesis class W)
- GLTP (glycolipid transfer protein)
- ABCA7 (ATP binding cassette subfamily A member 7)
- PIGU (phosphatidylinositol glycan anchor biosynthesis class U)
- PIGO (phosphatidylinositol glycan anchor biosynthesis class O)
- SMPD3 (sphingomyelin phosphodiesterase 3)
- GBA1 (glucosylceramidase beta 1)
- ASAH1 (N-acylsphingosine amidohydrolase 1)
- ASAH2B (N-acylsphingosine amidohydrolase 2B)
- GLTPD2 (glycolipid transfer protein domain containing 2)
- PIGQ (phosphatidylinositol glycan anchor biosynthesis class Q)
- SMPD2 (sphingomyelin phosphodiesterase 2)
- KLRB1 (killer cell lectin like receptor B1)
- PIGT (phosphatidylinositol glycan anchor biosynthesis class T)
- ACER2 (alkaline ceramidase 2)
- PLEKHA8 (pleckstrin homology domain containing A8)
- PIGP (phosphatidylinositol glycan anchor biosynthesis class P)
- B3GNT5 (UDP-GlcNAc:betaGal beta-1,3-N-acetylglucosaminyltransferase 5)
- PIGV (phosphatidylinositol glycan anchor biosynthesis class V)
- B3GALT5 (beta-1,3-galactosyltransferase 5)
- ENPP7 (ectonucleotide pyrophosphatase/phosphodiesterase 7)
- GALC (galactosylceramidase)
- UGCG (UDP-glucose ceramide glucosyltransferase)
- PIGF (phosphatidylinositol glycan anchor biosynthesis class F)
- PIGH (phosphatidylinositol glycan anchor biosynthesis class H)
- CD1B (CD1b molecule)
- GLB1 (galactosidase beta 1)
- PIGZ (phosphatidylinositol glycan anchor biosynthesis class Z (Gwada blood group))
- LBP (lipopolysaccharide binding protein)
- CD1D (CD1d molecule)
- ACER1 (alkaline ceramidase 1)
- PIGL (phosphatidylinositol glycan anchor biosynthesis class L)
- CERS5 (ceramide synthase 5)
- B4GALT6 (beta-1,4-galactosyltransferase 6)
- CERT1 (ceramide transporter 1)
- PIGY (phosphatidylinositol glycan anchor biosynthesis class Y)
- PIGG (phosphatidylinositol glycan anchor biosynthesis class G (EMM blood group))
- PIGN (phosphatidylinositol glycan anchor biosynthesis class N)
- PIGM (phosphatidylinositol glycan anchor biosynthesis class M)
- PLEKHA8P1 (pleckstrin homology domain containing A8 pseudogene 1)
- CERS1 (ceramide synthase 1)
- VKORC1 (vitamin K epoxide reductase complex subunit 1)
- PIGS (phosphatidylinositol glycan anchor biosynthesis class S)
- PIGA (phosphatidylinositol glycan anchor biosynthesis class A)
- SMPD1 (sphingomyelin phosphodiesterase 1)

Gene list: Glucosylceramide (d18:1/16:0)
Link: http://www.hmdb.ca/metabolites/HMDB04971
